Structure: dorsal fusion commissure
Species: Drosophila melanogaster
Database: Alliance of Genome Resources curated wild-type expression
Description: Commissure of the adult dorsal protocerebrum that carries the projections of a number of pacemaker neurons: DN1, DN2 and LNd.
Identifier: FBbt:00007434
Synonyms: dorsal commissure
Parent terms: is a brain commissure; part of adult brain

Genes expressed here (2):
- per (period): (adult stage, in situ reporter) PMID:10842219
- tim (timeless): (adult stage, in situ reporter) PMID:10842219
